limit
Homo sapiens, Harmonizome dataset GeneRIF Biological Term Annotations

Set type: biological term
Association: gene-biological term associations from literature-supported statements describing functions of genes
Measurement: association by literature curation

Genes (211):
AAMP ABCB1 ABCG2 ADAM10 ADAM17 ADAMTS13 AGER AIM2 AKT1 APCS APOE ARHGEF25 BAD BAG6 BECN1 BHLHE41 BLM BMP2 BMP4 BMP7 BRCA1 C3 CAMP CARD11 CCR5
CD209 CD274 CD46 CD47 CDC20 CDC25A CDK9 CDKN2A CELA1 CKM CLEC4M CNR2 CSF1R CTSL CXCL11 CXCL12 CYBB CYSLTR2 E2F1 E2F3 EGF EIF2AK2 ENPP3 ENTPD1 ERBB2
ESRRA ESRRB ESRRG F2RL1 FGF23 FGFR3 FGG FMNL1 FMR1 FOXP3 GABRA4 GABRB3 GABRG2 GDF5 GJA4 GNA12 GNA13 GNAQ GPT HIF1A HIPK1 HLA-DOA HLA-DOB HLA-DRA HMGB1
HMMR HMOX1 HSD11B1 HVCN1 ICAM1 IDO1 IFNB1 IFNG IFNL1 IFNL3 IGF1 IGFBP5 IHH IL10 IL17A IL1B IL27 IL6 IL6ST IRF3 ITGA1 ITGB2 JAK2 KCNQ1 KLRK1
LEP LRP5 MAOA MAOB MAP3K11 MAPK14 MCL1 MDM2 MECP2 MIR132 MIR146A MIR155 MIR21 MIR210 MIR26A1 MIR26A2 MIR33A MIR33B MIR519C MIR9-1 MME MMP13 MMP2 MMP3 MSH6
MTOR MUL1 MYC MYD88 MYH10 NCK1 NEIL1 NFKB1 NMU NOS1 NOTCH1 NQO1 NR3C1 NRAS ORAI1 PAX5 PDCD1 PECAM1 PHB1 PINK1 PKD1 PLIN1 PMAIP1 PPARG PPIA
PPP2R1A PRAME PRELP PRKCD PRKDC PRKN PRNP PTGIR PTK2B PTX3 PXN RAD50 RELA RFFL RHOA RHPN2 RMI1 ROBO4 RPS6KA6 RSAD2 S100A6 SCARB1 SEMA3A SET SIRPA
SLC12A2 SLC16A4 SLIT2 SOCS2 SOCS3 SOD1 SPAST SRGAP2 STAT3 STIM1 SYNPO2 TBXA2R TERC TERT TFPI TGFB1 THBS1 TLR4 TLR5 TNF TNFRSF10A TNFRSF10B TNFRSF11B TNFSF10 TNFSF11
TNIP1 TOP3A TP53 TREM2 TRPC6 TUBB4A UBE2C USP18 VCP VDR ZC3H12A
